Organism: Homo sapiens
Source: ChEA3 tissue library, cervix
Content: genes co-expressed with the factor in samples of this tissue

Co-expressed genes (300):
SMCO4P1, DEFB115, PRAMEF20, RP11-118M12.2, RP11-644F5.17, RP11-12D5.2, RP11-12D5.3, FRG2LP, GS1-115M3.4, TRIM43B, AC084121.17, RP11-162O12.1, MRGPRG, RP11-609L23.2, AK6P2, SOX3, USP17L17, CTD-2224J9.4, PSKH2, FAM90A16, FAM90A9, RP11-692C24.3, RP11-75L1.6, RP11-993B23.1, AP000438.4,
RP11-813B8.2, RP5-1014O16.10, OR1E3, OR51L1, RBMY2TP, RP11-296C13.1, RP11-325K19.6, SNRPGP20, AC092162.2, CTC-436K13.4, LLNLF-136C3.1, AC009518.3, FOXN3P1, AF003529.2, SLC7A15P, RPSAP50, AC108032.1, TRIM77BP, RP1-292L20.2, KB-1592A4.16, XXBAC-BPGBPG34I8.1, OR8B3, OR1E2, MTCYBP29, RPL18AP17,
RP11-570J4.2, AC208162.1, AC225828.1, AC254847.1, KRTAP13-2, RP11-107E21.1, SQSTM1P1, GU182343.7, RP11-652G5.1, RP11-56P9.5, AC123900.2, SSU72L6, OR10N1P, MCRIP2P2, CASP1P1, CYLC1, RP11-277E18.2, RP11-536C10.9, C16orf78, FRG2JP, OR8Q1P, ABCB10P4, PRAMEF34P, RP1-321E8.5, SSX8P,
TRIM48, RARRES2P6, NCOR1P3, LYZL4, RP11-175I6.1, RP11-432M8.12, MAPKAPK5P1, SOCS5P5, AF146191.6, RP11-715I4.1, ALG1L14P, KB-1582A10.2, KRTAP5-6, PRAMEF12, VN1R7P, ABHD17AP7, DADB-110M10.7, DAMA-236L13.19, DEFB126, LL22NC03-123E1.5, RP11-222O23.1, RP11-234P3.4, RP11-401F2.2, RP11-434J24.3, RP11-58O3.1,
RP6-43L17.2, XXBAC-BPG32J3.19, OR4L1, RP11-321E2.10, RP11-554D14.1, NDUFS5P2, RP11-536C10.20, NDUFB4P4, LL22NC03-30E12.10, RP11-554D14.5, STRADBP1, UTF1, TEKTL1, FAM90A8, SALL4P5, CER1, OR8A3P, FIGLA, AC010184.1, RP11-560A7.1, OR6B3, AC017104.4, GTF2IP3, RP1-63P18.2, IGFL1P2,
RP11-536C10.5, DYTN, OR7E104P, AC009477.7, OR52P1, DNAJA1P5, CUBNP1, RP11-237P21.1, RP11-740C1.2, KLF2P3, VCX3A, ISCA1P6, DDX43P3, DHFRP2, RP11-206P5.2, BX842568.1, RP11-318I4.2, AC010086.1, RP13-539F13.2, RP11-144M17.1, NME1P1, NMS, CTB-70D19.1, KIF2B, RP11-579O24.1,
RP11-726G23.2, NDUFB11P1, AP000889.2, CTD-2335L22.6, LA16C-2F2.5, LA16C-60G3.5, NF1P3, OR7D1P, RP11-1277H1.3, RP11-340I6.4, RP11-468N14.10, RP11-61K20.1, RP11-94P11.3, SSU72L1, RP11-568J23.7, LONRF2P1, RP11-481A20.4, UGT2B25P, AC004866.3, RP11-153M7.1, CADM2, RP11-432M8.17, RPL9P33, FAM236A, AF238378.7,
RP11-321L2.3, RP11-759A9.2, ZNF92P1Y, RP11-149F8.3, UQCRHP4, RP11-496I2.7, AF228730.5, AC006335.2, OR6C64P, OR7K1P, RP11-1037D22.1, RP11-285M22.2, RP4-799G3.2, AC073325.2, KRTAP10-12, OR10AF1P, VDAC1P9, CECR2, TRIM40, DSCR4, CTC-360J11.5, OR5M7P, RP11-220H4.6, RP11-753E22.3, RP3-481A17.1,
RP11-712C7.2, RP11-169K19.1, ZNF646P1, CTC-575C13.4, CTD-2503O16.1, IGKV2D-23, OR2M4, OR2T10, RP11-1057N3.2, RP11-696F10.1, DEFB123, AC007908.1, DUX4L1, DUX4L2, DUX4L3, DUX4L5, DUX4L6, IGKV3D-31, IGLV3-13, RP11-215C7.3, RP11-281H11.2, RP11-760D2.9, RP4-730D4.1, TRDJ4, USP17L3,
AARS1P1, ABC12-47043100G14.2, ABC9-43961700F1.1, ABCB10P1, ABHD17AP8, AC002127.2, AC004386.3, AC004866.1, AC005042.1, AC005176.3, AC005357.1, AC005626.3, AC006070.12, AC006133.3, AC006133.7, AC006328.1, AC006335.10, AC006335.6, AC006366.3, AC006390.4, AC006445.1, AC006499.9, AC006987.5, AC006989.2, AC007115.3,
AC007274.2, AC007274.5, AC007322.1, AC007322.3, AC007322.5, AC007322.7, AC007742.3, AC007967.3, AC007967.4, AC008173.1, AC008622.1, AC008641.1, AC008746.10, AC008984.5, AC009121.1, AC009161.1, AC009237.13, LINC03052, AC009237.4, AC009237.5, AC009237.6, AC009491.1, AC009491.2, AC009494.3, AC009892.2,
AC009892.5, AC009892.9, AC009947.2, AC009965.1, AC010086.5, AC010141.1, AC010141.4, AC010141.6, AC010141.8, AC010153.3, AC010518.2, AC010518.3, AC010655.1, AC010731.6, AC011233.2, AC011380.1, AC011998.2, AC012005.2, AC012075.1, AC012363.1, AC013269.5, AC013442.1, AC016694.2, AC016734.1, AC016907.2

Transcription factor: HELT (helt bHLH transcription factor)
